Gene list: decreased peyer's patch number
Species: Mus musculus (genes given as human orthologs)
Database: Harmonizome dataset MPO Gene-Phenotype Associations
Description: reduction in the number of the protruding lymphoid tissue located on the mucosa of the small intestine that is composed of densely packed B cell follicles (Mammalian Phenotype Ontology, MP_0008133)
Link: http://www.informatics.jax.org/searches/Phat.cgi?id=MP:0008133
Set type: phenotype
Association: gene-phenotype associations from phenotyping studies of knockout mice
Measurement: association by various assays depending on phenotype

Genes (22):
CACNB4 TNFRSF1A CBFB TOX BCL3 GFRA1 GCSAM TNF RELB TNFRSF11A SPPL2A NKX2-3 CCR6 CXCL13 SASH3 NFKBIA RUNX1 NFKB1 ITGA4 IGHM CTNNB1 RIGI
